foveal hypoplasia 2
Xenopus laevis, Alliance of Genome Resources disease annotations

A retinal disease characterized by foveal hypoplasia with decreased visual acuity and nystagmus that has material basis in homozygous or compound heterozygous mutation in the SLC38A8 gene on chromosome 16q23.3. Optic nerve decussation defects and anterior segment dysgenesis are also frequently seen.

Identifier: DOID:0070531
Synonyms: FHONDA; FOVEAL HYPOPLASIA 2 AND OPTIC NERVE MISROUTING WITH OR WITHOUT ANTERIOR SEGMENT DYSGENESIS; FOVEAL HYPOPLASIA 2 WITH OR WITHOUT OPTIC NERVE MISROUTING AND/OR ANTERIOR SEGMENT DYSGENESIS; Foveal Hypoplasia and Anterior Segment Dysgenesis; FOVEAL HYPOPLASIA AND OPTIC NERVE MISROUTING WITH OR WITHOUT ANTERIOR SEGMENT DYSGENESIS; FOVEAL HYPOPLASIA - OPTIC NERVE DECUSSATION DEFECT - ANTERIOR SEGMENT DYSGENESIS SYNDROME
Parent terms: is a autosomal recessive disease; is a retinal disease; is a Foveal Hypoplasia; is a Eye Abnormalities
Evidence codes: IEA electronic annotation

Associated genes (1):
- slc38a8.L (solute carrier family 38 member 8 L homeolog): implicated via orthology, IEA based on SLC38A8 (Hsa)
